Organism: Homo sapiens
Source: Harmonizome dataset HMDB Metabolites of Enzymes
Set type: metabolite
Association: protein-metabolite associations by manual literature curation
Measurement: association by literature curation

Genes (77):
PLA2G12A, ATP9A, PLA2G4F, SGMS2, PITPNM3, PLA2G4B, BDH1, SCGB1A1, PEBP4, PLA2G3, APOA5, ABCB4, PLSCR4, PLD1, PLSCR1, PLA2G2D, ATP11C, PLA2G10, PLA2G2A, PLA2G2E, LPCAT2, PLA2G15, PLSCR2, MOGAT2, PLA2G1B,
PCYT1B, PLA2G4A, ATP8B2, ATP11A, PLA2G6, PITPNA, PLCD3, PLA2G4C, LRAT, ATP8A2, PLA2G2F, ATP8B1, CHKA, PCYT1A, PLTP, PNPLA6, PLD2, PEMT, LPCAT3, ATP8A1, PITPNM1, ATP10D, PLA2G4E, SGMS1, ARFGAP1,
ATP8B3, PITPNM2, PLD3, ATP10B, PLA2G5, PTDSS1, LYPLA2, ATP10A, PCTP, PITPNB, LPCAT1, LCAT, PLA2G4D, PLD6, ATP11B, ATP8B4, LYPLA1, PLD4, CHPT1, PLA2G2C, CLC, PLSCR3, PLB1, PLA2G12B, PLSCR5,
CEPT1, PEBP1

Set: PC(16:0/22:1(13Z))
Link: http://www.hmdb.ca/metabolites/HMDB07986
